Organism: Homo sapiens
Source: Enrichr library PhenGenI Association 2021
Set type: genes mapped to variants associated with a trait
Resource: https://www.ncbi.nlm.nih.gov/gap/phegeni

Genes (27):
C6orf118 YWHAQP9 MIR4470 LOC102724188 HLA-DRB1 LINC01139 CCK ECRG4 MGAT5 BIN1 TNNT2 NKAIN3 TPMTP2 TRAPPC12 NCKAP5 QKI CREBBP ATOSA ADCY9 RNY5P4 NECTIN2 ZSWIM5P3 ITGA4 KLF12 NCK2
MYO1D RASSF5

Gene list: Neurofibrillary Tangles
